Leptospira borgpetersenii serovar Hardjo-bovis str. JB197: curated Gene Ontology annotations
Source: UniProt-GOA
Evidence codes: ISS sequence or structural similarity

glycine-tRNA ligase activity (molecular function, GO:0004820)
- glyQS (Glycine--tRNA ligase): enables, ISS

protein dimerization activity (molecular function, GO:0046983)
- glyQS: enables, ISS
